Organism: Homo sapiens
Source: Enrichr library Orphanet Augmented 2021
Set type: genes associated with a disease
Resource: http://www.orphadata.org/

Genes (101):
ADGRL2, AGAP1, AGT, ALDH7A1, ANTXR1, C2orf72, CACNA2D1, CAP2, CDH2, CDO1, CHRD, CHRNA4, CHST3, CLU, CNTFR, COBL, COL4A1, COL4A2, COL4A5, CPE, CPS1, CRMP1, DAB2IP, DDAH1, DENND2B,
DENND5B, DZIP1, EGFR, ENAH, EPB41L1, ETNPPL, FAM13C, FAM43B, FARP1, FERMT2, FIBIN, FIGN, FLRT3, FNDC4, GLRB, GPR37, HMGCLL1, HSPA12A, HTRA1, ITSN1, KCNT2, LARP6, LIFR, LIMCH1, LRP1B,
LRP4, MAGI1, MAPK4, MARK1, MPDZ, MPPED1, NAV2, NCKAP5, NR2F1, NUAK1, OBSL1, PCSK1, PDE1A, PGAP4, PHYHIP, PHYHIPL, PKDCC, PLPPR1, PPARGC1A, PPP1R3C, PRKAA2, PROX1, PTPRD, RAPGEF4, RBFOX2,
ROBO1, SALL1, SCARA3, SEMA6D, SGCE, SH3GL2, SHC2, SHISAL1, SLC25A27, SLC38A3, SLC6A1, SLC6A15, SLC7A2, SMARCA1, SMOC1, SNAP25, SORBS2, SOX9, STOX2, SYBU, SYT7, TEAD1, TENM3, TMEM47, TMEM59L,
TRABD2B

Gene list: Microphthalmia with limb anomalies ORPHA:1106
